Term: ICD10:H186
Species: Homo sapiens
Database: DISEASES (Jensen lab), knowledge channel; confidence from 1 to 5

Genes annotated directly: confidence 5, MedlinePlus (19):
CAST COL4A3 COL4A4 COL5A1 DOCK9 FNDC3B FOXO1 HGF IL1A IL1RN LOX MIR184 RAB3GAP1 SLC4A11 TGFBI VSX1 WNT10A ZEB1 ZNF469
